# trans, trans-farnesyl diphosphate biosynthetic process

Organism: Caenorhabditis elegans
Source: Gene Ontology annotations
Aspect: biological process
Evidence codes: IBA biological aspect of ancestor

The chemical reactions and pathways resulting in the formation of 2-trans,6-trans-farnesyl diphosphate from prenyl diphosphate.

Genes annotated directly (1):
- fdps-1 (Farnesyl pyrophosphate synthase): involved in, IBA

Identifier: GO:0045337
Synonyms: farnesyl diphosphate anabolism; farnesyl diphosphate biosynthesis; farnesyl diphosphate formation; farnesyl diphosphate synthesis
Parent terms: is a phospholipid biosynthetic process; is a terpenoid biosynthetic process; is a farnesyl diphosphate metabolic process; is a dimethylallyl diphosphate metabolic process
